Organism: Homo sapiens
Source: ChEA3 tissue library, hematopoietic
Content: genes co-expressed with the factor in samples of this tissue

Co-expressed genes (300):
ZNF471, TNFRSF19, NOPCHAP1, FRK, RP11-536C10.3, NME7, FAM228B, AMN1, MIPOL1, RPAP2, IGHVII-30-43, ADAMTSL3, GALNTL5, CCDC90B, VGLL3, EFCAB3, SYTL2, CHST12, KIAA1328, RP11-402K9.1, TFPI, TRIM4, INTU, CYP3A5, SCD5,
NUBPL, HYAL4, MRPS5, SLC22A25, INSL6, ZNF554, GPR157, TNFRSF9, RDH16, ABCA9, LTO1, CCDC172, FOXK1, RP5-1000K24.2, RP11-327P2.7, TTC7B, TRABD2A, CCDC30, GEMIN6, BICRA, ETFBKMT, SAG, MYORG, CFAP107, SLCO1A2,
EXD1, ZNF670-ZNF695, ZNF519, PDE6A, ERBB2, CP, FGF13, DCP1A, CCDC125, SUMF1, NR1I3, SHC4, UNC80, SLC35E3, PTPN3, TMEM212, CHAF1B, SSTR2, SERAC1, STARD10, ELOC, ABAT, TRHDE, ASB3, PEX26,
NEGR1, C2orf81, UGGT2, GRIK2, GFOD2, C2CD3, ADAMTS16, CSPG4P12, DEPDC1B, RP11-12A20.7, RP11-153I24.5, KCNH6, FAM221A, NALCN, WDPCP, ZNF571, AOPEP, RP11-333E13.4, LRRC57, RP11-177B4.1, OR52E4, STAP2, RP11-606M12.1, RP11-570L14.1, PMS1,
AC156455.2, C8orf34, AC008072.1, GSTO2, SLC25A53, ZBTB8B, ZSWIM1, CYSLTR1, RMDN1, C15orf40, STK31, NUDT9, SRRM4, TRIM73, GSDMA, SBK1, RP11-111M22.2, MYOM3, KIFC3, SLC3A1, ST7, SYT5, CYP21A1P, ZNF786, RGMA,
MYH13, TMEM192, POTEC, SLC14A2, CRPPA, SLFN12L, RP5-1063M23.3, CYB5R4, TEX9, RP11-252A24.2, PCDHA4, RP1-27O5.3, PON3, RP11-551L14.4, RP11-217O12.1, KNG1, CFAP54, RP11-286N22.8, CYP46A1, IFT22, STOML1, SLC9A4, CACNA1A, IL1RAP, LILRA5,
FBLIM1, OPRD1, PLEKHH2, TPD52L1, TTC1, SPATA7, COL9A1, AC073072.1, KLRD1, PIGP, CDKL5, SLC4A8, XAF1, HHAT, CFAP221, CNTNAP3B, MGAT4C, C4orf36, DAPK2, TMEM266, DSG3, ELAVL2, ADAMTS4, TTC34, WTIP,
HINFP, CBX1P3, MYO10, ATP10B, AACS, RIMS2, ARL10, KLF8, RBM22P2, SPIRE2, HNRNPA1P54, NPAS3, HSD17B2, TCTN1, STK3, CCDC122, CDH7, DNAAF1, DNAI4, TLCD2, IRAK2, ZNF43, ZC3H11D, CA5A, KCNJ5,
LIMK1, SOX13, ZNHIT3, CNTNAP3, MARCHF9, CCNB3P1, ZNF382, ZFR2, RP11-325O24.2, CHN2, SMAGP, CIROZ, SLC35F4, ADGRG2, FBXO48, CACNG8, EYA4, COPS7B, TATDN3, ZNF480, SHCBP1L, ZNF556, DOC2A, ZFAT, SHANK1,
RP11-1348G14.1, FLRT2, PKNOX1, MPP4, AAK1, KCNV1, CAPS2, ZNF486, DRC12, PTPN14, MRLN, CYP4F11, VIPR2, MACC1, YIPF4, DDHD1, DACT3, KCNMB1, MFAP3, SYNPO2L, GHR, COLEC12, COL20A1, ARPIN, RP3-469D22.1,
CDC20B, CTD-2568A17.1, C4BPB, KYNU, AL023806.1, PECR, SLC46A1, ZNF568, GSDMB, HES2, KCNE4, RPH3A, ADGRF1, MINAR2, DRC8, KIAA2012, TPH2, TRPM6, GTF2IRD2B, HELB, TRIM16L, LINC02898, WFDC1, GADL1, NEK10,
TMEM45B, BARX2, DCDC1, FBXO15, KIF6, CYP2C9, SPACA9, ACOT11, RGSL1, KCNA7, EFCAB12, OR13C7, ZNF385C, GCNT3, RP11-529A4.4, ODF2L, XRCC2, FBXL18, KB-1980E6.2, KCNG4, MIGA1, POTEI, GTPBP10, PDP2, C5AR2

Transcription factor: ZNF429 (zinc finger protein 429)
